Relations of Homo sapiens B4GALNT3 in curated interaction databases, through Pathway Commons

B4GALNT3 interacts with ABRAXAS2 (BioGRID) [PMID 33961781]; ATP2A1 (BioGRID) [PMID 33961781]; C1orf54 (BioGRID) [PMID 33961781]; CDK5RAP3 (BioGRID) [PMID 33961781]; CLEC12B (BioGRID) [PMID 33961781]; GAA (IntAct/BioGRID) [PMID 28514442, 33961781]; LRRC55 (BioGRID) [PMID 33961781]; PCBP3 (BioGRID) [PMID 33961781]; PDGFRA (BioGRID) [PMID 33961781]; PILRA (IntAct/BioGRID) [PMID 26186194, 28514442, 33961781]; PNMA8A (BioGRID) [PMID 33961781]; PPP4R3B (BioGRID) [PMID 33961781]; PRG2 (BioGRID) [PMID 33961781]; SAAL1 (BioGRID) [PMID 33961781]; SCGB2A2 (IntAct/BioGRID) [PMID 28514442, 33961781].